Gene set: cia complex
Species: Homo sapiens
Database: Harmonizome dataset COMPARTMENTS Text-mining Protein Localization Evidence Scores
Description: The cytosolic iron-sulfur protein assembly (CIA) complex mediates the incorporation of iron-sulfur clusters into apoproteins involved in DNA metabolism and genomic integrity. (Gene Ontology, GO_0097361)
Set type: cellular component
Association: protein-cellular component associations from automated text-mining of biomedical literature
Measurement: association by text-mining

Genes (11):
CIAO3, MMS19, CIAO1, NDOR1, ISCA1, SLC25A5, CDSN, ACO2, NUBP2, PPAT, ACO1
